# COLO-678

Organism: Homo sapiens
Source: Enrichr library DepMap CRISPR GeneDependency CellLines 2023
Set type: genes whose CRISPR knockout reduces the fitness of a cancer cell line
Resource: https://depmap.org/

Genes (157):
AHCYL1, CA5A, SLX4, GRAP, DPPA3, OR10A4, BAP1, SLC25A5, OLFML3, MTRF1L, MDM2, KRTAP5-3, RPS2, SMG1, ABHD17A, MRGPRX3, ARHGEF5, IGLON5, KRTAP4-8, CIT, CYP4F11, SNRPD3, HAPSTR1, TCF7L2, CABP4,
CTAGE9, LCE2C, SETDB1, ERBB2, GZMH, TEFM, KRTAP21-1, MAEA, GOLGA8R, OR10C1, MYBL2, YWHAZ, GOLGA6D, CHTF8, UBIAD1, LCE1F, GGT1, DUXA, KRTAP9-8, CEND1, OR2L5, SLC4A7, RHOA, PEF1, KRT8,
RFWD3, SINHCAF, C9orf78, SLC39A10, ALDOC, RAC3, SSBP3, FOXO3, PRAMEF20, LCE1B, OR8A1, SLX9, METTL15, CAMLG, SHLD2, RPL21, KRTAP19-3, KRTAP4-3, HAPLN2, OR1E2, RPSA, RANBP1, FAM50A, LRRC37B, IFITM2,
FOXM1, HJV, CEP85, KRTAP10-1, UBE2H, ACOT12, RASA4, NPAS4, USP18, EEF1A1, CD177, NDUFB1, LST1, UBE2Z, RPL15, MT1G, CXADR, PTP4A1, TYRO3, FBLIM1, OR4K1, RPL7L1, ITGAV, KLF5, PRDM10,
KRTAP9-9, LENG1, INTS4, LRRC37A2, SPATA31A7, RPL23A, MPHOSPH6, ITGB5, MIX23, FCGR1A, RPL36A, WDR36, REV3L, VTI1B, NDE1, KRTAP5-1, GAB2, NFE2L3, RRN3, KRTAP4-9, CPAMD8, KRAS, KRTAP10-9, GATA2, RPL35A,
RPL13A, RPS10, CLCC1, KRT79, RNF25, KRT31, TPPP, CTNNB1, AQP7, THRAP3, PF4, CDC25B, WDR26, BRD7, GSDMA, HIKESHI, MUC20, YAP1, SPRR1B, TBC1D28, SUMO2, TSGA10IP, EGFR, PIK3CA, NUTM2A,
OR9A2, APBA2, WDR70, PNISR, RPL6, ZNHIT1, OR6C6
